Compound: N-Hydroxy-4-phenylacetylamino-benzamide
Species: Homo sapiens
Database: Probes & Drugs

Targets (11):
- HDAC1 (histone deacetylase 1): biochemical pActivity 6.96; cellular pActivity 6.8
- HDAC10 (histone deacetylase 10): biochemical pActivity 6.96; cellular pActivity 6.8
- HDAC11 (histone deacetylase 11): biochemical pActivity 6.96; cellular pActivity 6.8
- HDAC2 (histone deacetylase 2): biochemical pActivity 6.96; cellular pActivity 6.8
- HDAC3 (histone deacetylase 3): biochemical pActivity 6.96; cellular pActivity 6.8
- HDAC4 (histone deacetylase 4): biochemical pActivity 6.96; cellular pActivity 6.8
- HDAC5 (histone deacetylase 5): biochemical pActivity 6.96; cellular pActivity 6.8
- HDAC6 (histone deacetylase 6): biochemical pActivity 6.96; cellular pActivity 6.8
- HDAC7 (histone deacetylase 7): biochemical pActivity 6.96; cellular pActivity 6.8
- HDAC8 (histone deacetylase 8): biochemical pActivity 6.96; cellular pActivity 6.8
- HDAC9 (histone deacetylase 9): biochemical pActivity 6.96; cellular pActivity 6.8
